# positive regulation of endothelial cell apoptotic process (GO:2000353)

Organism: Homo sapiens
Source: miEAA, GO Annotations indirect mature

microRNAs (293):
hsa-let-7a-5p, hsa-let-7b-5p, hsa-let-7c-5p, hsa-let-7d-5p, hsa-let-7e-5p, hsa-let-7f-5p, hsa-let-7g-3p, hsa-let-7g-5p, hsa-let-7i-5p, hsa-miR-1-3p, hsa-miR-103a-2-5p, hsa-miR-10a-5p, hsa-miR-10b-5p, hsa-miR-1205, hsa-miR-124-3p, hsa-miR-1249-5p, hsa-miR-1252-3p, hsa-miR-125a-3p, hsa-miR-1275, hsa-miR-129-1-3p, hsa-miR-129-2-3p, hsa-miR-1298-5p, hsa-miR-132-3p, hsa-miR-1321, hsa-miR-145-5p,
hsa-miR-146a-5p, hsa-miR-148a-3p, hsa-miR-148b-3p, hsa-miR-149-3p, hsa-miR-149-5p, hsa-miR-150-5p, hsa-miR-151a-5p, hsa-miR-151b, hsa-miR-152-3p, hsa-miR-152-5p, hsa-miR-155-3p, hsa-miR-155-5p, hsa-miR-15a-5p, hsa-miR-15b-5p, hsa-miR-16-5p, hsa-miR-17-5p, hsa-miR-181b-5p, hsa-miR-182-5p, hsa-miR-1827, hsa-miR-183-5p, hsa-miR-188-5p, hsa-miR-190a-3p, hsa-miR-1910-3p, hsa-miR-1914-3p, hsa-miR-192-5p,
hsa-miR-195-5p, hsa-miR-196a-5p, hsa-miR-197-3p, hsa-miR-1976, hsa-miR-198, hsa-miR-19a-3p, hsa-miR-19b-3p, hsa-miR-200a-3p, hsa-miR-200b-3p, hsa-miR-200c-3p, hsa-miR-202-3p, hsa-miR-204-5p, hsa-miR-206, hsa-miR-208a-3p, hsa-miR-20a-5p, hsa-miR-21-3p, hsa-miR-21-5p, hsa-miR-211-3p, hsa-miR-211-5p, hsa-miR-216a-5p, hsa-miR-217-5p, hsa-miR-218-5p, hsa-miR-224-5p, hsa-miR-24-3p, hsa-miR-2467-3p,
hsa-miR-25-3p, hsa-miR-26b-5p, hsa-miR-27b-3p, hsa-miR-297, hsa-miR-298, hsa-miR-302b-5p, hsa-miR-302c-5p, hsa-miR-302d-5p, hsa-miR-3065-5p, hsa-miR-30a-3p, hsa-miR-30a-5p, hsa-miR-30c-5p, hsa-miR-3121-3p, hsa-miR-3127-3p, hsa-miR-3143, hsa-miR-3149, hsa-miR-3152-3p, hsa-miR-3158-5p, hsa-miR-3163, hsa-miR-3180-5p, hsa-miR-32-5p, hsa-miR-320a-3p, hsa-miR-320c, hsa-miR-329-3p, hsa-miR-329-5p,
hsa-miR-330-3p, hsa-miR-335-3p, hsa-miR-335-5p, hsa-miR-340-5p, hsa-miR-345-5p, hsa-miR-34a-5p, hsa-miR-3529-3p, hsa-miR-3606-3p, hsa-miR-3609, hsa-miR-3612, hsa-miR-3613-3p, hsa-miR-3616-5p, hsa-miR-362-3p, hsa-miR-3620-3p, hsa-miR-363-3p, hsa-miR-3658, hsa-miR-3661, hsa-miR-3662, hsa-miR-3664-5p, hsa-miR-3665, hsa-miR-367-3p, hsa-miR-3672, hsa-miR-3685, hsa-miR-369-3p, hsa-miR-377-5p,
hsa-miR-379-3p, hsa-miR-380-3p, hsa-miR-384, hsa-miR-3908, hsa-miR-3941, hsa-miR-410-3p, hsa-miR-411-3p, hsa-miR-4256, hsa-miR-4257, hsa-miR-4270, hsa-miR-4276, hsa-miR-4279, hsa-miR-429, hsa-miR-4302, hsa-miR-4325, hsa-miR-4418, hsa-miR-4436b-5p, hsa-miR-4441, hsa-miR-4450, hsa-miR-4455, hsa-miR-4458, hsa-miR-4464, hsa-miR-4495, hsa-miR-4499, hsa-miR-449b-3p,
hsa-miR-4500, hsa-miR-4513, hsa-miR-4522, hsa-miR-4525, hsa-miR-4528, hsa-miR-4537, hsa-miR-455-3p, hsa-miR-4635, hsa-miR-4637, hsa-miR-4655-5p, hsa-miR-4665-5p, hsa-miR-4693-3p, hsa-miR-4720-3p, hsa-miR-4722-3p, hsa-miR-4723-5p, hsa-miR-4728-5p, hsa-miR-4739, hsa-miR-4748, hsa-miR-4750-3p, hsa-miR-4756-5p, hsa-miR-4763-5p, hsa-miR-4786-3p, hsa-miR-4795-5p, hsa-miR-4804-3p, hsa-miR-483-3p,
hsa-miR-485-3p, hsa-miR-486-5p, hsa-miR-487b-3p, hsa-miR-491-5p, hsa-miR-495-3p, hsa-miR-499a-5p, hsa-miR-5003-3p, hsa-miR-5003-5p, hsa-miR-500b-3p, hsa-miR-5010-5p, hsa-miR-503-5p, hsa-miR-505-5p, hsa-miR-5089-5p, hsa-miR-509-3-5p, hsa-miR-509-5p, hsa-miR-513a-3p, hsa-miR-513b-3p, hsa-miR-513c-3p, hsa-miR-516b-5p, hsa-miR-518a-5p, hsa-miR-5195-5p, hsa-miR-5197-3p, hsa-miR-520a-5p, hsa-miR-520d-5p, hsa-miR-524-5p,
hsa-miR-525-5p, hsa-miR-539-3p, hsa-miR-548ae-3p, hsa-miR-548ah-3p, hsa-miR-548aj-3p, hsa-miR-548am-3p, hsa-miR-548aq-3p, hsa-miR-548c-3p, hsa-miR-548j-3p, hsa-miR-548m, hsa-miR-548x-3p, hsa-miR-552-5p, hsa-miR-5571-5p, hsa-miR-5579-3p, hsa-miR-5582-3p, hsa-miR-562, hsa-miR-567, hsa-miR-5680, hsa-miR-5681a, hsa-miR-5692a, hsa-miR-5697, hsa-miR-5698, hsa-miR-573, hsa-miR-574-5p, hsa-miR-590-5p,
hsa-miR-603, hsa-miR-6077, hsa-miR-6086, hsa-miR-615-3p, hsa-miR-619-5p, hsa-miR-625-5p, hsa-miR-628-5p, hsa-miR-631, hsa-miR-637, hsa-miR-648, hsa-miR-6499-3p, hsa-miR-650, hsa-miR-6506-5p, hsa-miR-6509-3p, hsa-miR-6511a-5p, hsa-miR-6516-5p, hsa-miR-655-5p, hsa-miR-657, hsa-miR-665, hsa-miR-670-3p, hsa-miR-6727-3p, hsa-miR-6733-3p, hsa-miR-6747-3p, hsa-miR-675-3p, hsa-miR-6754-5p,
hsa-miR-6756-3p, hsa-miR-6756-5p, hsa-miR-6766-5p, hsa-miR-6777-5p, hsa-miR-6778-3p, hsa-miR-6785-5p, hsa-miR-6797-5p, hsa-miR-6807-3p, hsa-miR-6814-5p, hsa-miR-6825-5p, hsa-miR-6826-3p, hsa-miR-6832-3p, hsa-miR-6855-3p, hsa-miR-6857-5p, hsa-miR-6864-3p, hsa-miR-6866-3p, hsa-miR-6867-5p, hsa-miR-6870-5p, hsa-miR-6883-5p, hsa-miR-6885-3p, hsa-miR-6889-5p, hsa-miR-6894-5p, hsa-miR-7-1-3p, hsa-miR-7-2-3p, hsa-miR-7111-5p,
hsa-miR-7154-3p, hsa-miR-744-3p, hsa-miR-765, hsa-miR-766-5p, hsa-miR-7703, hsa-miR-7849-3p, hsa-miR-8084, hsa-miR-8485, hsa-miR-873-3p, hsa-miR-888-3p, hsa-miR-92a-2-5p, hsa-miR-92a-3p, hsa-miR-92b-3p, hsa-miR-93-3p, hsa-miR-93-5p, hsa-miR-938, hsa-miR-9500, hsa-miR-98-5p
